# Gata2 (GATA binding protein 2) (part 5 of 5)

Organism: Mus musculus
Source: TFLink, small- and large-scale evidence

Targets, continued:
Zyg11a, Zyg11b, Zyx, Zzef1, Zzz3
